Organism: Homo sapiens
Source: Enrichr library lncHUB lncRNA Co-Expression
Set type: genes whose expression correlates most with the named gene across public RNA-seq samples
Resource: https://amp.pharm.mssm.edu/lnchub/

Genes (100):
- ADAM20 (ADAM metallopeptidase domain 20)
- AGO3 (argonaute RISC catalytic component 3)
- ANKAR (ankyrin and armadillo repeat containing)
- ANKRD36 (ankyrin repeat domain 36)
- ANKRD36B (ankyrin repeat domain 36B)
- ANKRD44 (ankyrin repeat domain 44)
- ANKRD61 (ankyrin repeat domain 61)
- ATM (ATM serine/threonine kinase)
- BAZ2B (bromodomain adjacent to zinc finger domain 2B)
- BLTP1 (bridge-like lipid transfer protein family member 1)
- BRAF (B-Raf proto-oncogene, serine/threonine kinase)
- BRWD1 (bromodomain and WD repeat domain containing 1)
- C11orf65 (chromosome 11 open reading frame 65)
- CARF (calcium responsive transcription factor)
- CC2D2B (coiled-coil and C2 domain containing 2B)
- CCDC144A (coiled-coil domain containing 144A)
- CCDC66 (coiled-coil domain containing 66)
- CCNH (cyclin H)
- CHD2 (chromodomain helicase DNA binding protein 2)
- CHD9 (chromodomain helicase DNA binding protein 9)
- CHIC1 (cysteine rich hydrophobic domain 1)
- CLK4 (CDC like kinase 4)
- CPLANE1 (ciliogenesis and planar polarity effector complex subunit 1)
- CRBN (cereblon)
- CREBRF (CREB3 regulatory factor)
- DMTF1 (cyclin D binding myb like transcription factor 1)
- DNAJB14 (DnaJ heat shock protein family (Hsp40) member B14)
- ERCC6L2 (ERCC excision repair 6 like 2)
- FAM184B (family with sequence similarity 184 member B)
- GCNT7 (glucosaminyl (N-acetyl) transferase family member 7)
- GPR52 (G protein-coupled receptor 52)
- HMBOX1 (homeobox containing 1)
- INO80D (INO80 complex subunit D)
- KLHDC1 (kelch domain containing 1)
- KMT2C (lysine methyltransferase 2C)
- KPNA5 (karyopherin subunit alpha 5)
- LRP2BP (LRP2 binding protein)
- MARCHF1 (membrane associated ring-CH-type finger 1)
- MBD5 (methyl-CpG binding domain protein 5)
- MKLN1 (muskelin 1)
- MON2 (MON2 regulator of endosome-to-Golgi trafficking)
- N4BP2L2 (NEDD4 binding protein 2 like 2)
- NFAT5 (nuclear factor of activated T cells 5)
- NKTR (natural killer cell triggering receptor)
- OCLM
- PBOV1 (prostate and breast cancer overexpressed 1)
- PHC3 (polyhomeotic homolog 3)
- PLEKHA3 (pleckstrin homology domain containing A3)
- POLK (DNA polymerase kappa)
- POU5F2 (POU domain class 5, transcription factor 2)
- PURA (purine rich element binding protein A)
- RALGAPA1 (Ral GTPase activating protein catalytic subunit alpha 1)
- RC3H1 (ring finger and CCCH-type domains 1)
- RGPD6 (RANBP2 like and GRIP domain containing 6)
- RICTOR (RPTOR independent companion of MTOR complex 2)
- RNPC3 (RNA binding region (RNP1, RRM) containing 3)
- SENP7 (SUMO specific peptidase 7)
- SHPRH (SNF2 histone linker PHD RING helicase)
- SNX13 (sorting nexin 13)
- SPATA31G1 (SPATA31 subfamily G member 1)
- SPDYE1 (speedy/RINGO cell cycle regulator family member E1)
- SPDYE16 (speedy/RINGO cell cycle regulator family member E16)
- SPDYE5 (speedy/RINGO cell cycle regulator family member E5)
- SPMIP2 (sperm microtubule inner protein 2)
- SREK1 (splicing regulatory glutamic acid and lysine rich protein 1)
- TAS2R13 (taste 2 receptor member 13)
- TAS2R19 (taste 2 receptor member 19)
- TAS2R20 (taste 2 receptor member 20)
- TAS2R3 (taste 2 receptor member 3)
- TAS2R30 (taste 2 receptor member 30)
- TAS2R31 (taste 2 receptor member 31)
- TAS2R4 (taste 2 receptor member 4)
- TAS2R46 (taste 2 receptor member 46)
- TAS2R50 (taste 2 receptor member 50)
- TMEM161B (transmembrane protein 161B)
- TYW5 (tRNA-yW synthesizing protein 5)
- UBN2 (ubinuclein 2)
- USP45 (ubiquitin specific peptidase 45)
- VPS13C (vacuolar protein sorting 13 homolog C)
- WDR74 (WD repeat domain 74)
- YAF2 (YY1 associated factor 2)
- ZBTB20 (zinc finger and BTB domain containing 20)
- ZBTB37 (zinc finger and BTB domain containing 37)
- ZC3H6 (zinc finger CCCH-type containing 6)
- ZDHHC17 (zDHHC palmitoyltransferase 17)
- ZDHHC21 (zDHHC palmitoyltransferase 21)
- ZMAT1 (zinc finger matrin-type 1)
- ZNF141 (zinc finger protein 141)
- ZNF154 (zinc finger protein 154)
- ZNF460 (zinc finger protein 460)
- ZNF483 (zinc finger protein 483)
- ZNF484 (zinc finger protein 484)
- ZNF493 (zinc finger protein 493)
- ZNF506 (zinc finger protein 506)
- ZNF546 (zinc finger protein 546)
- ZNF708 (zinc finger protein 708)
- ZNF717 (zinc finger protein 717)
- ZNF780B (zinc finger protein 780B)
- ZNF782 (zinc finger protein 782)
- ZNF891 (zinc finger protein 891)

Gene set: LINC-PINT
